Organism: Rattus norvegicus
Source: Gene Ontology annotations
Aspect: molecular function
Evidence codes: IBA biological aspect of ancestor; IEA electronic annotation; ISO sequence orthology; ISS sequence or structural similarity

Genes annotated directly (9):
- Atox1 (antioxidant 1 copper chaperone): enables, IEA; ISO
- Atp7a (ATPase copper transporting alpha): enables, ISS; ISO
- Cox17 (cytochrome c oxidase copper chaperone COX17): enables, ISO
- Muc2 (mucin 2, oligomeric mucus/gel-forming): enables, ISS; ISO
- Park7 (Parkinsonism associated deglycase): enables, ISS; ISO
- Prnp (prion protein): enables, IEA; ISO
- Snca (synuclein alpha): enables, IBA; IEA; ISO
- Sncb (synuclein, beta): enables, IBA; ISO
- Sncg (synuclein, gamma): enables, IBA

GO term: cuprous ion binding
Binding to a cuprous ion, copper(1+).
Identifier: GO:1903136
Synonyms: copper(1+) binding; Cu(+) binding; Cu(I) binding
Parent terms: is a copper ion binding
